Disease: Mycoplasma pneumoniae pneumonia
Species: Mus musculus
Database: Rat Genome Database disease ontology annotations
Description: A bacterial pneumonia that is caused by the bacterial species Mycoplasma pneumoniae. The symptoms include chest pain, chills, dry cough which is not bloody, excessive sweating, fever, headache and sore throat.
Identifier: DOID:13276
Synonyms: cold agglutinin positive pneumonia; mycoplasmal pneumonia; mycoplasma pneumonia; mycoplasma pneumonias; pneumonia due to Eaton's agent; pneumonia due to mycoplasma pneumoniae
Parent terms: is a bacterial pneumonia; is a Mycoplasma Infections
Evidence codes: IEP expression pattern; IMP mutant phenotype; ISO sequence orthology

Genes annotated directly (32):
- Ada (adenosine deaminase): ISO PMID:9255891
- Atp1b2 (ATPase, Na+/K+ transporting, beta 2 polypeptide): severity, ISO PMID:28302172
- Ccl4 (C-C motif chemokine ligand 4): IEP PMID:16988274
- Ccl5 (C-C motif chemokine ligand 5): IEP PMID:18717637
- Ccl8 (C-C motif chemokine ligand 8): IEP PMID:16988274
- Ccr5 (C-C motif chemokine receptor 5): IEP PMID:16988274
- Clec5a (C-type lectin domain family 5, member a): severity, ISO PMID:28302172
- Col3a1 (collagen, type III, alpha 1): severity, ISO PMID:28302172
- Col6a1 (collagen, type VI, alpha 1): severity, ISO PMID:28302172
- Col6a2 (collagen, type VI, alpha 2): severity, ISO PMID:28302172
- Crp (C-reactive protein, pentraxin-related): ISO PMID:21426633
- Dnase1l3 (deoxyribonuclease 1-like 3): severity, ISO PMID:28302172
- Fcer2a (Fc receptor, IgE, low affinity II, alpha polypeptide): severity, ISO PMID:28302172
- Flt1 (FMS-like tyrosine kinase 1): severity, ISO PMID:28302172
- Galc (galactosylceramidase): IEP PMID:30396892; ISO PMID:12225900; ISO PMID:27490360; 2 more
- Hdc (histidine decarboxylase): IEP PMID:17158962
- Htra3 (HtrA serine peptidase 3): severity, ISO PMID:28302172
- Ifng (interferon gamma): IEP PMID:7935058
- Il13 (interleukin 13): ISO PMID:20416219
- Il17a (interleukin 17A): treatment, IMP PMID:17198762
- Il17c (interleukin 17C): IEP PMID:17198762
- Il17f (interleukin 17F): treatment, IEP PMID:17198762
- Il22ra2 (interleukin 22 receptor, alpha 2): severity, ISO PMID:28302172
- Il23a (interleukin 23, alpha subunit p19): treatment, IEP PMID:17198762
- Inhba (inhibin beta-A): severity, ISO PMID:28302172
- Ms4a1 (membrane-spanning 4-domains, subfamily A, member 1): severity, ISO PMID:28302172
- Pld4 (phospholipase D family member 4): severity, ISO PMID:28302172
- Spib (Spi-B transcription factor (Spi-1/PU.1 related)): severity, ISO PMID:28302172
- Tcf7 (transcription factor 7, T cell specific): severity, ISO PMID:28302172
- Tcl1 (T cell lymphoma breakpoint 1): severity, ISO PMID:28302172
- Tnf (tumor necrosis factor): ISO PMID:20416219
- Tnfrsf13c (tumor necrosis factor receptor superfamily, member 13c): severity, ISO PMID:28302172
